# Charcot-Marie-Tooth disease

Organism: Homo sapiens
Source: Enrichr library Rare Diseases GeneRIF ARCHS4 Predictions
Set type: genes associated with a disease
Resource: https://www.ncbi.nlm.nih.gov/gene/about-generif

Genes (200):
AARS1, ABCA2, ABL1, ACAP3, ACIN1, ACO2, ACTN4, ADAM15, ADD1, ADIPOR2, AGAP3, AGPAT3, AKT1, AKT1S1, ANAPC2, ANKRD52, AP2B1, AP2M1, AP3D1, APH1A, APP, ARF3, ARHGAP35, ARHGEF11, ATG9A,
ATN1, ATP1A1, ATP2A2, ATRN, ATXN2L, ATXN7L3, BAG6, BCAR1, BCL2L2, BLTP2, BSG, BTBD2, CAPNS1, CARM1, CCAR2, CDC42BPB, CDK16, CENPB, CEP170B, CIC, CLPTM1, CLTC, CLUH, CMTR1, CNOT12,
COPG1, CTNNA1, DAB2IP, DAG1, DCTN1, DDB1, DGCR2, DNAJB2, DNAJC5, DVL1, DVL3, DYNC1H1, DYNLL2, EEF2, EIF3B, EIF4G1, EIF4H, ERF, EXOC7, FAM168B, FBXL19, FLII, GANAB, GBF1, GCN1,
GIPC1, GIT1, GLYR1, GNB1, GNB2, GNL1, GPR107, GRINA, GTF3C1, HDGF, HDLBP, HIRA, HMGXB3, HNRNPL, HNRNPUL1, HNRNPUL2, HTT, HUWE1, HYOU1, ILRUN, INF2, INPPL1, INTS1, KDM5C, KHSRP,
KIF1C, KLC2, LARP1, LONP1, LRRC59, MAP4, MEGF8, MFN2, MGAT4B, MINK1, MLLT1, MOGS, MPRIP, MTSS2, MYO1C, NACC1, NACC2, NCOR2, NDST1, NELFB, NEURL4, NFE2L1, NIBAN2, NOMO1, NOMO2,
NOP9, NUCB1, NUMA1, OGDH, P4HB, PCNX3, PHRF1, PI4KA, PIEZO1, PIP5K1C, PKD1, PKM, PLEKHM2, PLXNB2, PPP3R1, PRKACA, PRKCSH, PRPF19, PRPF8, PRRC2A, PRRC2B, PSMD3, PTPA, PTPN11, PTPN23,
RAB35, RAB5B, RAD23B, RANGAP1, RNF187, RNF40, RUSF1, SBF1, SCAF1, SCRIB, SDF4, SEC16A, SEC61A1, SENP3, SEPTIN9, SH3BP5L, SH3GLB2, SKI, SLC27A4, SLC39A7, SLC4A2, SMG5, SPTAN1, SREBF2, SRRM2,
STRN4, SUPT5H, SUPT6H, SURF4, SZRD1, TAOK2, TBC1D9B, TMEM184B, TMEM63B, TNPO2, TOM1L2, TRAF7, U2AF2, UBA1, UBQLN1, UBR4, UPF1, USP19, USP5, VARS1, YKT6, YWHAG, ZC3H7B, ZDHHC5, ZER1
